ossification of the posterior longitudinal ligament of spine
Saccharomyces cerevisiae S288C, Alliance of Genome Resources disease annotations

A connective tissue disease characterized by ectopic ossification of the posterior longitudinal spinal ligament resulting in spinal cord compression, myelopathy and hyperreflexia.

Identifier: DOID:0060887
Synonyms: OPLL
Parent terms: is a Ossification of Posterior Longitudinal Ligament
Evidence codes: IEA electronic annotation

Associated genes (2):
- NPP1 (nucleotide diphosphatase/phosphodiesterase NPP1): implicated via orthology, IEA based on Enpp1 (Mmu); IEA based on ENPP1 (Hsa)
- NPP2 (nucleotide diphosphatase/phosphodiesterase NPP2): implicated via orthology, IEA based on ENPP1 (Hsa); IEA based on Enpp1 (Mmu)
